Organism: Homo sapiens
Source: miEAA, NPInter precursor

microRNAs (1):
- hsa-mir-6766

microRNA set: RP1-179N16.6
